Organism: Bos taurus
Source: Gene Ontology annotations
Aspect: molecular function
Evidence codes: IDA direct assay; IEA electronic annotation; ISS sequence or structural similarity

Genes annotated directly (7):
- CPEB3 (cytoplasmic polyadenylation element binding protein 3): enables, IEA
- EIF4G2: enables, IEA; ISS
- EIF4G1: enables, IEA
- MTIF3: enables, ISS
- EIF2S3: enables, ISS
- MTIF2: enables, IDA PMID:12095986
- EIF2B3: contributes to, IEA; ISS

GO term: translation factor activity, RNA binding
Functions during translation by binding to RNA during polypeptide synthesis at the ribosome.
Identifier: GO:0008135
Parent terms: is a translation factor activity
